Organism: Homo sapiens
Source: Enrichr library Rummagene transcription factors
Set type: gene sets mined from supplementary tables of open-access papers
Resource: https://rummagene.com/

Genes (11):
- TEAD4 (TEA domain transcription factor 4)
- SETDB1 (SET domain bifurcated histone lysine methyltransferase 1)
- ZFX (zinc finger protein X-linked)
- EP300 (EP300 lysine acetyltransferase)
- PBX1 (PBX homeobox 1)
- SP1 (Sp1 transcription factor)
- TCF12 (transcription factor 12)
- E2F1 (E2F transcription factor 1)
- MAX (MYC associated transcriptional regulator X)
- GMEB2 (glucocorticoid modulatory element binding protein 2)
- CREB3L1 (cAMP responsive element binding protein 3 like 1)

Set: PMC7934233-13059 2021 2293 MOESM8 ESM.xlsx-iPSC HIC2-TF HIC2
Study: PMC7934233
